# steroid hydroxylase activity

Organism: Aspergillus nidulans FGSC A4
Source: Gene Ontology annotations
Aspect: molecular function
Evidence codes: IBA biological aspect of ancestor

Catalysis of the formation of a hydroxyl group on a steroid by incorporation of oxygen from O2.

Genes annotated directly (1):
- ANIA_03349 (protein CYP659A1): enables, IBA

Identifier: GO:0008395
Synonyms: steroid monooxygenase activity
Parent terms: is a monooxygenase activity
